Organism: Drosophila melanogaster
Source: FlyBase phenotype annotations (phenotypic class, or the anatomical structure affected)

Genes whose perturbation gives this phenotype (2):
- numb (numb): numb<1> PMID:9428422
- insc (inscuteable): insc<8> PMID:9428422

Further genes annotated to more specific terms (7):
Poxm hid slou Ilp6 S spi org-1

Phenotype: abdominal adult muscle precursor cell
An adult muscle precursor cell found in an abdominal segment. In each of embryonic segments A1-7, there are four main clusters of these cells (dorsal, dorso-lateral, lateral and ventral) (Bate, et al., 1991) that are associated with peripheral nerves (Bate, 1993) and, during late embryogenesis, are connected to each other by a network of fine filopodia (Figeac et al., 2010). During metamorphosis, they migrate along the nerves to the sites of muscle formation at the epidermal histoblast nests (Bate, 1993).
Identifier: FBbt:00003234
Synonyms: adult abdominal myoblast
Parent terms: is a embryonic precursor cell of adult muscle; part of abdominal segment
Child terms with annotated genes: abdominal dorsal adult muscle precursor cell (3); abdominal lateral adult muscle precursor cell (9); abdominal ventral adult muscle precursor cell (2); abdominal dorsolateral adult muscle precursor cell (3)
